Transcription factor: ZNF671 (zinc finger protein 671)
Species: Homo sapiens
Database: ChEA3 tissue library, heart
Content: genes co-expressed with the factor in samples of this tissue

Co-expressed genes (300):
OPN4 GOLGA6C ACSM2B ACSM2A DMWD U66059.29 GOLGA6L4 PRSS3 CAPN10 TAP2 RP11-506B6.5 RAG2 ICAM5 PRSS22 RP13-582O9.6 REXO1L6P LARP7P3 AGBL4 TTC6 ADH1A AP3M1 ALOXE3 PPIAP25 CACNA1I ADPRS
RP11-5P22.1 NEK4 ANKRD13D STAB2 C1GALT1P1 ZBTB46 PCGF1 METTL22 SLC9A8 TBCK WFDC1 AC008072.1 SESN3 NEU3 PRSS59P GABBR2 MTF1 SH3PXD2B RP11-466J24.1 C10orf90 DNASE1 PLCB2 FERRY3 LGI4 CFAP97
ZCCHC3 ALG1L1P CYP3A5 FAF1 DTNA DSC3 PRSS2 MYO16 ZNF366 AC087499.5 HABP2 KBTBD11 CYP17A1 PSMD10P3 FHOD1 HEBP2 DIP2C-AS1 INTS7 ERLIN2 ARHGEF18 TG AFF3 GTF2E2 KLHL6 TGFB3
RPGR KRT8P46 SCARA3 AC110926.4 HOXC6 PKD1 CCDC144NL WDR72 RASEF CLEC16A PKD1P6 ZMIZ2 RIC3 AK9 SALL4P5 ZNF831 EDC4 SEMA7A CHST14 DIO2 ERCC6 UVRAG GTPBP1 MRPS5 XAF1
TUT1 DNAJC1 TRAPPC4 DIP2A CCNO TOR4A PRPF3 POU2F2 SLC27A2 MTCL1 HPS5 LRRC8C IDH3B UBXN1 RSPH6A STK31 KEAP1 TMEM101 GPRASP1 PSKH1 RP11-566K19.9 FKBP1A TTC23 APOBR AGPAT3
NADSYN1 HSBP1 OTUD7B GRID2 AKR1C1 PPIAP7 OR2Z1 TATDN2P1 AFG3L2P1 RP11-76E16.2 CTD-2086L14.1 RAD51AP1P1 RP11-434D2.9 TMEM156 POU6F2 MUC6 MUCL3 MGST1 NOX5 HSPA7 C1QTNF7 TM4SF4 CDC50B IL17RB FBXO48
DEFA1 PRPH MYO1H MUTYH LRRTM4 ST8SIA5 SEC14L2 RTEL1-TNFRSF6B FAM174C ALOX12 SACK1F HDHD3 MAP3K13 TICRR EFCAB12 CNGB1 SMG1P7 AKIRIN2 MPPED2 ZNF280D SNUPN VN1R64P OR2T34 HDGFL1 OR10G9
KRT8P34 MUCL1 GPR32 DBX1 RP11-209D20.2 AC009120.8 FAM170A KRT83 RP11-510M2.4 SLC25A1P1 GOLM2P1 SYCN KRT8P21 CYP4F22 FEN1P1 KRT8P37 KRT8P13 OR2T3 RP11-359P18.7 OR5M7P RP11-146F11.3 KRT8P42 MARK2P17 RPL23AP75 AC018442.1
COL6A5 DRC1 WDR87 FKBP1C RP11-578F21.4 CALHM4 NMUR2 RP11-482L11.1 GLRA4 MCHR1 HSPA8P5 GPR88 KRT8P50 WNT4 RP4-673D20.3 MIA2 RP11-713H12.2 TRPM8 AMER2 OSM DBT RP11-334L9.1 RGSL1 GP1BA FAM186B
SH2D4B ESPNL SLC7A4 BSN OPRK1 ADAMTS7P3 BANK1 NWD1 ZNF239 TESK2 CHRNB2 FPR2 RBP5 HOXA11 RPSAP52 FAM227B TAGAP RTN4RL2 ELMOD1 SLAMF6 RP11-1212A22.4 SEC14L4 ADAMTS17 SLC10A6 FAM20A
SORCS2 SLC6A20 VPS53 SPATA33 TTLL10 FOXD1 PACC1 TTLL11 HTN1 TTPAL TRPV3 TLCD3B ABHD1 ZNF177 RGL4 SNX20 DHRS2 ATAD3B CYP27C1 C7orf25 REEP1 F2 ITGA4 SLC13A3 PTPN6
NFKBID CTNNA2 ZNF596 SLC14A2 MARCHF4 LBX2 SMARCAL1 MYO10 RIPK1 DPY19L2P3 CCHCR1 DNALI1 PPP1R1B PABPC5 PTPRN2 AKNA ZNF350 BCL9L SLC35D4 SLC35E2A GLB1L3 QTRT2 RPH3AL CDK16 TMEM218
